EHD3 (Homo sapiens): relations recorded in curated interaction databases

EHD3 interacts with ANK2 (IntAct) [PMID 20489164]; ANKFY1 (IntAct) [PMID 27189942]; ARL6IP1 (IntAct/BioGRID) [PMID 32296183]; ATF2 (BIND) [PMID 15546613]; CTNNB1 (BIND) [PMID 15735679]; E2F1 (BIND) [PMID 11799067, 15619620]; E2F3 (BIND) [PMID 11799067]; E2F4 (BIND) [PMID 11799067, 15525513, 15782160]; EHD1 (IntAct/BioGRID/HPRD) [PMID 12121420, 16251358, 26226295, 32296183, 33961781]; EHD2 (BioGRID) [PMID 33961781]; EHD4 (BioGRID) [PMID 33961781]; ESR1 (BIND) [PMID 15345050]; FERMT2 (BioGRID) [PMID 33961781]; FLI1 (BIND) [PMID 16007217]; FOXO3 (BIND) [PMID 15688014]; HDDC3 (BioGRID) [PMID 33961781]; HIF1A (BIND) [PMID 15780936]; HNF4A (BIND) [PMID 14988562]; HNRNPL (BioGRID) [PMID 28611215]; INTU (IntAct/BioGRID) [PMID 27173435]; JUN (BIND) [PMID 15546613]; MBD1 (BIND) [PMID 14633992]; MBD2 (BIND) [PMID 14633992]; MBD3 (BIND) [PMID 14633992]; MECP2 (BIND) [PMID 14633992].
EHD3 interacts with MICALL1 (IntAct/BioGRID) [PMID 19864458, 27189942, 33961781]; MRI1 (BioGRID) [PMID 35831314]; MYC (BIND) [PMID 12808131, 15780936]; NUDCD1 (IntAct) [PMID 29021621]; OTULINL (BioGRID) [PMID 31056421]; PACSIN1 (IntAct) [PMID 31413325]; PLEKHA4 (BioGRID) [PMID 31091453]; POLR2A (BIND) [PMID 15899964]; PRKN (BioGRID) [PMID 35256949]; RAB11FIP2 (BioGRID) [PMID 16251358]; RAB8A (BioGRID) [PMID 17507647]; RBL2 (BIND) [PMID 15525513]; RBSN (IntAct/BioGRID) [PMID 15020713, 16251358, 28514442, 33961781]; RPN2 (BioGRID) [PMID 36168628]; SCP2D1 (BioGRID) [PMID 33961781]; SNAP29 (BIND/BioGRID/HPRD) [PMID 11423532]; SP1 (BIND) [PMID 15780936]; STX7 (BioGRID) [PMID 26344197]; TAF1 (BIND) [PMID 15899964, 15988478]; TP53 (BIND) [PMID 15780936, 16009130].